Gene set: MP:0001272 increased metastatic potential
Species: Mus musculus
Database: Enrichr library MGI Mammalian Phenotype 2017
Set type: genes associated with a phenotype

Genes (26):
Epha2, Braf, Cdkn1a, Ifngr1, Pten, Lep, Rb1, Itgal, Cd226, Il5ra, Fasl, Trp53, Cdkn2a, Lepr, Apc, TNFRSF10A, Ccdc80, Hmgn1, Cst3, Msmb, Hic1, Atf2, E2f1, Il5, Htatip2,
Ifng
